RIOK2 (RIO kinase 2)
Homo sapiens, KEA3, ARCHS4.coexp library

Content: genes co-expressed with the kinase across public RNA-seq samples

Co-expressed genes (300):
ABCE1, ABRACL, ACP1, ACTL6A, ADH5, ADSL, AEBP2, AK6, ANAPC10, ANAPC13, ANP32E, ARF4, ASF1A, ATP5F1C, ATP5PB, BAG4, BARD1, BCAS2, BCAT1, BRIX1, BTF3L4, BUB3, BZW1, CACYBP, CALM2,
CAPZA1, CCDC138, CCNC, CCT2, CCT5, CCT6A, CCT8, CDC123, CDK7, CENPN, CKS1B, CNBP, CNIH1, COMMD10, COPS3, COPS4, COPS8, CPSF3, CRIPTO, CSE1L, CSNK1A1, CSTF1, CYCS, DAD1, DCAF13,
DCP2, DCPH1, DERL2, DLD, DNAJA1, DNAJA2, DNAJC19, DNTTIP2, DPH3, DPM1, DPY30, DRG1, EEF1E1, EIF1AX, EIF2S1, EIF2S3, EIF3E, EIF3I, EIF3M, EIF4E, ENY2, ERGIC2, EXOSC3, EXOSC7, EXOSC8,
FKBP3, G2E3, G3BP1, GDI2, GGCT, GLRX3, GMNN, GOLT1B, GPN3, GTF2A2, GTF2E1, GTF2F2, GTF3C6, GTPBP4, H2AZ1, HAT1, HAUS1, HDAC2, HELLS, HIBCH, HIGD1A, HMGB1, HMGN3, HPF1, HSP90AB1,
HSPD1, HSPE1, HSPE1-MOB4, IDH1, IER3IP1, ILF2, L1TD1, LDHB, LSM12, LSM3, LSM5, LYPLA1, MAD2L1, MAGOHB, MAK16, MAPK1IP1L, MDH1, METAP2, MMADHC, MORF4L1, MORF4L2, MOSPD1, MPHOSPH10, MPHOSPH6, MRPL13,
MRPL15, MRPL22, MRPL3, MRPL32, MRPL39, MRPL42, MRPL47, MRPL50, MRPS10, MRPS18C, MRPS23, MRPS35, MRPS9, MSH2, MTHFD2, MTPAP, NAA15, NAE1, NDUFAB1, NDUFAF4, NDUFB6, NDUFV2, NIFK, NIP7, NME1,
NOC3L, NOL11, NOP10, NOP16, NPM1, NR6A1, NUDCD1, NUDT15, NUP35, NUP37, ORC3, OSTC, PAFAH1B2, PAICS, PAK1IP1, PARPBP, PDCD10, PDCD5, PDHB, PFDN4, PGM3, PHACTR2, PHAX, PMPCB, POLR2K,
POLR3G, POMP, PPA1, PPA2, PPIL4, PPP1CB, PRDX1, PRDX3, PRDX4, PRPF40A, PSAT1, PSMA1, PSMA2, PSMA3, PSMA4, PSMA5, PSMA6, PSMB1, PSMB2, PSMB5, PSMC2, PSMC6, PSMD10, PSMD11, PSMD12,
PSMD14, PTGES3, PUM3, PWP1, RAD54B, RAMAC, RAN, RARS1, RCHY1, REXO2, RPF1, RPF2, RPP30, RPP40, RRP15, RSL1D1, SAR1A, SARNP, SC5D, SCFD1, SDAD1, SDHAF3, SDHD, SEC61B, SELENOF,
SET, SF3A3, SF3B6, SINHCAF, SKA3, SKIL, SKP1, SLC25A5, SLIRP, SMC3, SMN2, SNRNP40, SNRPC, SNRPD1, SNRPE, SNRPF, SNRPG, SPCS1, SPCS2, SRFBP1, SRP19, SRP9, SRPRB, SRSF10, SRSF3,
SRSF6, SSB, SSBP1, SUB1, SUGT1, SUMO1, SUMO2, TBL1XR1, TCEAL8, TCP1, TERF1, TFAM, THRAP3, TIMCC, TIMM17A, TIMM23, TIMM8A, TLK1, TMEM126A, TMEM126B, TMEM14B, TMEM167A, TMEM33, TMTC3, TMX1,
TOMM5, TPI1, TRIAP1, TRMT10C, TRMT11, TSN, TXNDC17, TXNDC9, TXNL1, UBE2N, UBE2V2, UBLCP1, UCHL3, USP44, UTP11, UTP15, VBP1, VDAC2, VRK1, VTA1, WDR12, WDR75, XRCC5, ZC3H15, ZFP42
